glycogen storage disease Ia
Mus musculus, Alliance of Genome Resources disease annotations

A glycogen storage disease I that has material basis in homozygous or compound heterozygous mutation in the G6PC gene, which encodes glucose-6-phosphatase (G6Pase), on chromosome 17q21.

Identifier: DOID:2749
Synonyms: G6PC1-RELATED CONDITION; GLUCOSE-6-PHOSPHATASE DEFICIENCY; GLYCOGEN STORAGE DISEASE DUE TO GLUCOSE-6-PHOSPHATASE DEFICIENCY TYPE IA; glycogen storage disease type 1A; glycogen storage disease type IA; GSD1A
Parent terms: is a autosomal recessive disease; is a glycogen storage disease I
Evidence codes: IEA electronic annotation; TAS traceable author statement

Associated genes (1):
- G6pc1 (glucose-6-phosphatase catalytic subunit 1): implicated via orthology, IEA based on G6PC1 (Hsa) | implicated, TAS (G6pc1<tm2.2Jyc>) PMID:19548314; TAS (G6pc1<em1Jyc>) PMID:33359667; TAS (G6pc1<tm1Jyc>) PMID:8640227; 2 more
